microRNA set: chr6 91633044 91645212
Species: Rattus norvegicus
Database: miEAA, miRBase Cluster precursor

microRNAs (2):
rno-mir-3084a-2 rno-mir-3084a-4
